Organism: Xenopus tropicalis
Source: Gene Ontology annotations
Aspect: biological process
Evidence codes: IBA biological aspect of ancestor

Genes annotated directly (1):
- gtf2b (general transcription factor 2B): involved in, IBA

GO term: RNA polymerase II core complex assembly
The aggregation, arrangement and bonding together of a set of components to form the eukaryotic RNA polymerase II core complex.
Identifier: GO:1990114
Synonyms: DNA-directed RNA polymerase II, core complex assembly
Parent terms: is a protein-containing complex assembly
